# mmu-miR-6949-3p

Organism: Mus musculus
Source: DIANA-TarBase v9

Targets supported by HITS-CLIP (2):
Abhd17c Kmt2c
